Gene set: MP:0008714 increased lung carcinoma incidence
Species: Mus musculus
Database: Enrichr library MGI Mammalian Phenotype 2017
Set type: genes associated with a phenotype

Genes (15):
- Atad5 (ATPase family, AAA domain containing 5)
- Aurka (aurora kinase A)
- Becn1 (beclin 1, autophagy related)
- Btg3 (BTG anti-proliferation factor 3)
- Cbx7 (chromobox 7)
- Cdkn1a (cyclin dependent kinase inhibitor 1A)
- Cdkn2a (cyclin dependent kinase inhibitor 2A)
- F3 (coagulation factor III, tissue factor)
- Il12rb2 (interleukin 12 receptor, beta 2)
- Bap1 (Brca1 associated protein 1)
- Mlh1 (mutL homolog 1)
- Ndrg2 (N-myc downstream regulated gene 2)
- Plk1 (polo like kinase 1)
- Ranbp2 (RAN binding protein 2)
- S100a4 (S100 calcium binding protein A4)
